Trichilemmoma
Homo sapiens, Rat Genome Database disease ontology annotations

A benign tumour originating from the outer root sheath of the hair follicle. (HPO)

Identifier: DOID:9000294
Synonyms: Tricholemmoma
Parent terms: is a hair follicle neoplasm
Evidence codes: IAGP association of genotype and phenotype

Genes annotated directly (1):
- HRAS (HRas proto-oncogene, GTPase): IAGP PMID:24890286
